Organism: Homo sapiens
Source: miEAA, NPInter mature

microRNAs (20):
hsa-miR-1182 hsa-miR-148a-3p hsa-miR-205-3p hsa-miR-25-3p hsa-miR-302c-3p hsa-miR-3143 hsa-miR-3189-3p hsa-miR-3194-5p hsa-miR-32-3p hsa-miR-363-3p hsa-miR-367-3p hsa-miR-410-3p hsa-miR-4282 hsa-miR-4301 hsa-miR-452-3p hsa-miR-555 hsa-miR-590-3p hsa-miR-655-3p hsa-miR-92a-1-5p hsa-miR-92b-3p

microRNA set: PPP1R3D
